Organism: Homo sapiens
Source: ChEA3 tissue library, hematopoietic
Content: genes co-expressed with the factor in samples of this tissue

Co-expressed genes (300):
AL590763.16, KRTAP2-1, KRTAP12-4, RP11-598D12.2, CST9LP1, RP6-166C19.22, OSBPL9P5, OR10G5P, CT47A11, HRNR, AC135999.2, KLK15, GYS1, TPMTP3, HAUS6P2, RERGL, RTL4, TMEM200A, GS1-531I17.2, AC079781.5, GFER, USP9YP34, IGHV3-79, IGHV3-30-2, TMUB1,
SLC4A2, RP11-12A20.4, H1-7, CFAP90, RP11-463C14.1, RAB34, RP11-37J13.1, CTXN1, RAC3, RP11-374M1.11, RP11-1195F20.7, VARS1, RP4-800M22.2, LONP1, CBARP, CST13P, UBE2S, TMEM54, DVL1, HMGA1, ZNF664, KISS1R, CHAC1, YDJC, AP1S1,
GOLGA2P7, AXIN1, PKP3, LRRC61, RP11-468N14.11, REEP6, PYCR1, OPLAH, IGHV3-33-2, GJD3, DGCR2, CTC-360G5.8, LRRC34, ECI1, CCDC106, HMGA1P1, LINGO1, FDXR, PACSIN3, SDF4, RP11-341B24.3, TUBB4BP6, KRTAP10-11, ZKSCAN8, SLC25A1,
FLNC, SEPTIN5, CBS, PLXNA1, FSCN1, TMEM129, CCNO, ABCA3, AC000078.5, NACC1, SLC1A5, ARHGEF25, B4GALNT4, RP11-805F19.4, NOTUM, RP11-440L16.1, GSE1, GBX2, ARHGAP39, RP13-77O11.8, SSX15P, ITPKA, SCAF1, VPS37D, DTNB,
GPR68, NELFB, SLFN5, NOC2L, PCYT2, RNF187, NFE2L1, MTSS2, SIX5, USP5, ENTREP2, TTLL12, ZNF768, ARVCF, AIMP1P1, LTBP4, MAGEA9B, PSMD3, HYOU1, ACTN4, SOHLH1, RBM42, COLGALT2, ABCB7, RP11-336F14.1,
CELSR2, CPTP, ESRRA, WDR5, AP3D1, RNASEH2A, SLC26A5, UBE2M, PORCN, KLC2, SESN2, SLC52A2, HAPLN2, SLC39A7, VAT1, ATAD3A, AC011998.4, SLC7A5, NFKBIL1, TTN, TMEM198, ZNF598, ALDOA, RARS2, LSM4,
SCYL1, GLIS2, PRRC2A, RP11-357K9.2, ENDOG, HEPH, DDIT4, SCRIB, AARS1, GANAB, TRAF7, ICAM5, CDC42EP1, KCNH2, JAG2, RP11-12A2.1, ERF, SYNGR3, CNOT12, TRIB3, CARM1, UFSP2, ZNF777, TGIF1, AGRN,
NSMF, ARF1, RABL6, FOXL2, KLHL17, FZD9, MST1R, HIRA, TSPAN3, RP11-119H12.4, SPINDOC, EIF5A, BAG6, CIMAP1D, HOXB9, GDF1, ELK1, TRIM28, LRP5, PPP1R14B, SND1, KHSRP, RPL39P34, SERPINB12, PTMS,
SENP3, RCOR2, CDT1, MRRFP1, CDC34, PDAP1, MAZ, GAL, CAMSAP3, SF3A2, RNF40, SEC61A1, USP20, CD164L2, ASNS, CTU1, BOP1, PPDPF, PIM1, DYNC2I2, RP11-343C2.11, LMNB2, SDF2L1, RPS2, ABL1,
MED15, BCL2L12, RAMAC, GDF15, GNB2, SPTBN2, MAGEA2B, AMH, SREBF1, ATXN2L, RP11-603B24.2, MCM5, TOMM40, FGF21, SSBP4, TLE2, FBXL19, CEP170B, GAGE2A, GRIN2D, SLC26A10P, VAC14, ISOC2, PSMG1, TMEM250,
GAGE2E, B4GALNT1, CPLANE2, SNAPC2, ASPNAT, ATP1A1, RP11-215H18.5, RP11-466G12.2, LRFN4, ABHD16B, ABCB11, LARP1, YKT6, DUSP13B, UBA1, NDST1, ATN1, H2AX, IRAK1, NUCB1, C1QL4, EEF2, ADAMTS14, FAM131C, RP11-157L3.10,
NR2F6, SPATA31D2P, CSPG5, MAGEA12, PKMYT1, ROR2, AC234582.2, MYRF, FNDC4, PTBP1, EIF3B, ZC3H7B, MGAT4B, MRPL12, PRELID1, CLUH, MRPL50P4, PPFIA3, AC083822.2, HSPBP1, KIFC1, UBL4A, SNPH, LMTK3, NCS1

Transcription factor: ZNF205 (zinc finger protein 205)
